Organism: Xenopus tropicalis
Source: Alliance of Genome Resources disease annotations
Evidence codes: IEA electronic annotation

Associated genes (2):
- ace (angiotensin I converting enzyme): implicated via orthology, IEA based on Ace (Rno)
- serpinf1 (serpin peptidase inhibitor, clade F (alpha-2 antiplasmin, pigment epithelium derived factor), member 1): implicated via orthology, IEA based on SERPINF1 (Hsa)

Disease: leukostasis
Abnormal intravascular leukocyte aggregation and clumping often seen in leukemia patients. The brain and lungs are the two most commonly affected organs. This acute syndrome requires aggressive cytoreductive modalities including chemotherapy and/or leukophoresis. It is differentiated from LEUKEMIC INFILTRATION which is a neoplastic process where leukemic cells invade organs.
Identifier: DOID:12986
Synonyms: Leukostases; Leukostasis Syndrome; Leukostasis Syndromes
Parent terms: is a leukocyte disease
